# Diamond-Blackfan anemia 10

Organism: Rattus norvegicus
Source: Alliance of Genome Resources disease annotations
Evidence codes: IEA electronic annotation

A Diamond-Blackfan anemia that has material basis in heterozygous mutation in the RPS26 gene on chromosome 12q13.2.

Associated genes (3):
- Rps26-ps11 (ribosomal protein S26, pseudogene 11): implicated via orthology, IEA based on RPS26 (Hsa)
- Rps26l5 (ribosomal protein S26 like 5): implicated via orthology, IEA based on RPS26 (Hsa)
- Rps26 (ribosomal protein S26): implicated via orthology, IEA based on RPS26 (Hsa)

Identifier: DOID:0111888
Synonyms: DBA10; RPS26-RELATED CONDITION; RPS26-related Diamond-Blackfan anemia
Parent terms: is a autosomal dominant disease; is a Diamond-Blackfan anemia
